# muscle cell cellular homeostasis

Organism: Mus musculus
Source: Gene Ontology annotations
Aspect: biological process
Evidence codes: IBA biological aspect of ancestor; IEA electronic annotation; IGI genetic interaction; IMP mutant phenotype; ISO sequence orthology

The cellular homeostatic process that preserves a muscle cell in a stable functional or structural state.

Genes annotated directly (21):
- Aldoa (aldolase A, fructose-bisphosphate): involved in, ISO
- Apc (APC, WNT signaling pathway regulator): acts upstream of or within, IGI with Il6 (occurs in skeletal muscle tissue) PMID:18056981
- Bag3 (BCL2-associated athanogene 3): involved in, IMP (occurs in skeletal musculature; occurs in cardiac muscle tissue) PMID:16936253; IBA; IEA; ISO
- Cfl2 (cofilin 2, muscle): acts upstream of or within, IMP PMID:22343409
- Chrna1 (cholinergic receptor nicotinic alpha 1 subunit): involved in, IEA; ISO
- Dmd (dystrophin, muscular dystrophy): acts upstream of or within, IMP (occurs in gastrocnemius muscle) PMID:6583703; IMP (occurs in soleus) PMID:6583703
- Gaa (glucosidase, alpha, acid): acts upstream of or within, IMP (occurs in cardiac muscle tissue) PMID:10547605; IMP (occurs in skeletal muscle tissue) PMID:10547605; IMP (occurs in skeletal musculature) PMID:10838256; IMP (occurs in interosseus muscle of foot) PMID:12115977; 2 more
- Hif1a (hypoxia inducible factor 1, alpha subunit): acts upstream of or within, IMP (occurs in gastrocnemius muscle) PMID:15328538; IMP (occurs in skeletal musculature) PMID:15328538
- Il6 (interleukin 6): acts upstream of or within, IGI with Apc (occurs in skeletal muscle tissue) PMID:18056981
- Lamp2 (lysosomal-associated membrane protein 2): acts upstream of or within, IMP (occurs in soleus) PMID:20060297
- Large1 (LARGE xylosyl- and glucuronyltransferase 1): involved in, IMP PMID:11381262
- Lox (lysyl oxidase): acts upstream of or within, IGI with Tgfb1 PMID:25715398
- Mstn (myostatin): involved in, IEA; ISO
- Mtm1 (X-linked myotubular myopathy gene 1): acts upstream of or within, IMP PMID:12391329 | involved in, IMP PMID:23390130; IBA
- Ostn (osteocrin): acts upstream of or within, IMP PMID:38232727
- Pfkm (phosphofructokinase, muscle): involved in, IEA; ISO
- Plg (plasminogen): acts upstream of or within, IMP (occurs in skeletal musculature) PMID:11929773
- Sod1 (superoxide dismutase 1, soluble): acts upstream of or within, IMP PMID:16716900
- Srf (serum response factor): acts upstream of or within, IMP (occurs in skeletal musculature) PMID:15647354
- Tgfb1 (transforming growth factor, beta 1): acts upstream of or within, IGI with Lox PMID:25715398
- Trim32 (tripartite motif-containing 32): acts upstream of or within, IMP PMID:21775502

Identifier: GO:0046716
Parent terms: is a cellular homeostasis
